Organism: Mus musculus
Source: Alliance of Genome Resources disease annotations
Evidence codes: IEA electronic annotation

Associated genes (1):
- Pex11b (peroxisomal biogenesis factor 11 beta): implicated via orthology, IEA based on PEX11B (Hsa)

Disease: peroxisome biogenesis disorder 14B
A peroxisome biogenesis disorder that is characterized clinically by mild intellectual disability, congenital cataracts, progressive hearing loss, and polyneuropathy and that has material basis in homozygous mutation in the PEX11B gene on chromosome 1q21.
Identifier: DOID:0081274
Synonyms: PEX11B-RELATED CONDITION; PEX14B
Parent terms: is a autosomal recessive disease; is a Peroxisome Biogenesis Disorder, Complementation Group 14
